Gene list: calcium channel regulator activity (GO:0005246)
Species: Caenorhabditis elegans
Database: WormEnrichr library Coexpression Predicted GO Molecular Function 2018
Set type: genes predicted for the term from their co-expression with genes already linked to it

Genes (200):
aat-5, abts-3, acc-4, ace-3, acr-12, acr-19, aex-3, aex-6, amt-3, arrd-17, atgp-1, avr-14, B0198.3, cal-4, camt-1, cat-1, cca-1, ccb-1, cdk-14, cdkl-1, ceh-48, cest-19, cfi-1, cha-1, che-3,
che-7, cho-1, cka-2, ckk-1, ckr-2, clip-1, cmk-1, cnb-1, cpna-5, daf-19, daf-37, dat-1, dep-1, dgk-1, dlk-1, dop-1, dop-2, dop-3, dop-5, dyn-1, eat-16, eat-4, efn-2, egl-19, egl-2,
egl-21, egl-30, egl-47, exc-7, exp-2, F10E7.9, F21D12.3, F43B10.1, flp-1, flp-18, flp-9, fos-1, gar-1, gar-2, gar-3, gbb-1, gbb-2, glc-3, glc-4, glr-1, glr-5, gnrr-4, gpa-14, gpa-2, gpa-3,
gpa-7, gpc-1, gpcp-1, H10E21.5, hif-1, ida-1, inx-1, irk-1, jkk-1, jnk-1, kcnl-1, kcnl-2, kcnl-4, kin-2, kin-29, klc-2, klu-1, kvs-1, kvs-3, lev-1, lgc-30, lgc-38, lgc-39, lgc-41, lgc-46,
lgc-55, lgc-56, lgc-57, lgc-58, lin-14, lron-14, M03C11.1, mapk-15, marc-4, marc-5, mec-1, mec-2, mgl-3, ncx-4, nhr-3, npr-1, npr-16, npr-18, npr-27, npr-3, pag-3, pcdr-1, pde-1, pde-4, pdfr-1,
pef-1, pitp-1, plc-1, ptb-1, ptl-1, ptp-3, rab-3, rab-37, rfip-1, rgs-1, rrc-1, sad-1, saeg-1, sbt-1, scd-2, seb-3, sem-4, ser-2, shk-1, shl-1, shw-1, slo-1, slo-2, snt-1, snt-3,
snt-4, soc-2, sox-3, stn-1, sup-12, syd-1, tag-180, tax-6, tba-5, tbc-16, tmc-1, tom-1, tpa-1, trk-1, trp-1, trp-2, tub-1, twk-13, twk-17, twk-29, twk-35, twk-43, twk-7, twnk-1, tyra-2,
tyra-3, ubc-17, unc-10, unc-103, unc-104, unc-115, unc-13, unc-14, unc-18, unc-2, unc-25, unc-36, unc-43, unc-47, unc-49, unc-58, unc-7, unc-73, unc-77, unc-80, unc-86, unc-9, unc-96, Y67D8C.9, zfh-2
